Organism: Mus musculus
Source: miEAA, miRBase Seed family mature

microRNAs (1):
mmu-miR-134-5p

microRNA set: GUGACUG
